Organism: Canis lupus familiaris
Source: Gene Ontology annotations
Aspect: biological process
Evidence codes: IBA biological aspect of ancestor; IEA electronic annotation

Genes annotated directly (1):
- CHD7 (chromodomain helicase DNA binding protein 7): involved in, IBA; IEA

Further genes annotated to more specific terms (18):
ACKR3, ATP8B1, CTNNB1, HOXA1, ISL1, MAFB, NEUROG1, NPR2, NRP2, PHOX2A, PLXNA1, PLXNA3, PLXNA4, POU4F1, SEMA3F, SIX4, TIFAB, TMEM126A

GO term: cranial nerve development
The process whose specific outcome is the progression of the cranial nerves over time, from its formation to the mature structure. The cranial nerves are composed of twelve pairs of nerves that emanate from the nervous tissue of the hindbrain. These nerves are sensory, motor, or mixed in nature, and provide the motor and general sensory innervation of the head, neck and viscera. They mediate vision, hearing, olfaction and taste and carry the parasympathetic innervation of the autonomic ganglia that control visceral functions.
Identifier: GO:0021545
Parent terms: is a nerve development
Child terms with annotated genes: olfactory nerve development (1); optic nerve development (1); oculomotor nerve development (2); trochlear nerve development (1); trigeminal nerve development (7); abducens nerve development (2); facial nerve development (4); vestibulocochlear nerve development (5); cranial nerve morphogenesis (11); cranial nerve maturation (1); cranial ganglion development (3)
